Gene set: Varicocele
Species: Homo sapiens
Database: Enrichr library DisGeNET
Set type: genes associated with a disease
Resource: https://www.disgenet.org

Genes (22):
- AKT1 (AKT serine/threonine kinase 1)
- AR (androgen receptor)
- CASP9 (caspase 9)
- FAS (Fas cell surface death receptor)
- GSTK1 (glutathione S-transferase kappa 1)
- GSTM1 (glutathione S-transferase mu 1)
- GSTM2 (glutathione S-transferase mu 2)
- GSTT1 (glutathione S-transferase theta 1)
- HIF1A (hypoxia inducible factor 1 subunit alpha)
- HMOX1 (heme oxygenase 1)
- HPGDS (hematopoietic prostaglandin D synthase)
- HSPA2 (heat shock protein family A (Hsp70) member 2)
- HSPD1 (heat shock protein family D (Hsp60) member 1)
- IL1A (interleukin 1 alpha)
- IL1B (interleukin 1 beta)
- MTA1 (metastasis associated 1)
- PIK3CA (phosphatidylinositol-4,5-bisphosphate 3-kinase catalytic subunit alpha)
- PRDX5 (peroxiredoxin 5)
- PRM1 (protamine 1)
- PTEN (phosphatase and tensin homolog)
- SLCO6A1 (solute carrier organic anion transporter family member 6A1)
- STAT1 (signal transducer and activator of transcription 1)
